microRNA set: establishment of centrosome localization (GO:0051660)
Species: Rattus norvegicus
Database: miEAA, GO Annotations indirect mature

microRNAs (1):
rno-miR-139-5p
